# nuclear exosome (RNase complex)

Organism: Bos taurus
Source: Gene Ontology annotations
Aspect: cellular component
Evidence codes: IBA biological aspect of ancestor; IEA electronic annotation; ISS sequence or structural similarity

A ribonuclease complex that has 3-prime to 5-prime processive and distributive hydrolytic exoribonuclease activity and endoribonuclease activity, producing 5-prime-phosphomonoesters. Participates in a multitude of cellular RNA processing and degradation events preventing nuclear export and/or translation of aberrant RNAs. Restricted to processing linear and circular single-stranded RNAs (ssRNA) only. RNAs with complex secondary structures may have to be unwound or pre-processed by co-factors prior to entering the complex, esp if the 3-prime end is structured.

Genes annotated directly (7):
- EXOSC10 (exosome component 10): part of, IEA
- EXOSC4 (exosome component 4): part of, IBA
- EXOSC5 (exosome component 5): part of, IBA
- EXOSC8 (exosome component 8): part of, IBA
- MPHOSPH6 (M-phase phosphoprotein 6): colocalizes with, IEA
- MTREX (Mtr4 exosome RNA helicase): colocalizes with, IEA
- WDR74 (WD repeat domain 74): colocalizes with, ISS

Genes annotated directly: part of, IBA; IEA (4):
- EXOSC9 (exosome component 9)
- DIS3 (DIS3 homolog, exosome endoribonuclease and 3'-5' exoribonuclease)
- EXOSC2 (exosome component 2)
- EXOSC3 (exosome component 3)

Identifier: GO:0000176
Synonyms: eukaryotic exosome multienzyme ribonuclease complex; nuclear exosome (ribonuclease complex); nuclear exosome multienzyme ribonuclease complex
Parent terms: is a exosome (RNase complex); is a nuclear protein-containing complex; part of nuclear lumen
